abnormality of the pulmonary valve
Homo sapiens, Harmonizome dataset HPO Gene-Disease Associations

An abnormality of the pulmonary valve. (Human Phenotype Ontology, HP_0001641)

Link: http://compbio.charite.de/hpoweb/showterm?id=HP:0001641
Set type: phenotype
Association: gene-phenotype associations by mapping disease genes to disease phenotypes
Measurement: association by data aggregation

Genes (74):
- A2ML1 (alpha-2-macroglobulin like 1)
- ADAMTS10 (ADAM metallopeptidase with thrombospondin type 1 motif 10)
- ADK (adenosine kinase)
- ANKS6 (ankyrin repeat and sterile alpha motif domain containing 6)
- ARHGAP31 (Rho GTPase activating protein 31)
- ARVCF (ARVCF delta catenin family member)
- B3GALT6 (beta-1,3-galactosyltransferase 6)
- B3GLCT (beta 3-glucosyltransferase)
- B4GALT7 (beta-1,4-galactosyltransferase 7)
- BCOR (BCL6 corepressor)
- BRAF (B-Raf proto-oncogene, serine/threonine kinase)
- CHD7 (chromodomain helicase DNA binding protein 7)
- CHST3 (carbohydrate sulfotransferase 3)
- CLCN7 (Cl-/H+ antiporter 7)
- COL1A1 (collagen type I alpha 1 chain)
- COL1A2 (collagen type I alpha 2 chain)
- COMT (catechol-O-methyltransferase)
- CYP24A1 (cytochrome P450 family 24 subfamily A member 1)
- DOCK6 (dedicator of cytokinesis 6)
- EFEMP2 (EGF-like fibulin extracellular matrix protein 2)
- ELN (elastin)
- EOGT (EGF domain specific O-linked N-acetylglucosamine transferase)
- FBLN5 (fibulin 5)
- FBN1 (fibrillin 1)
- FKTN (fukutin)
- FOXF1 (forkhead box F1)
- G6PC3 (glucose-6-phosphatase catalytic subunit 3)
- GATA4 (GATA binding protein 4)
- GATA6 (GATA binding protein 6)
- GDF1 (growth differentiation factor 1)
- GP1BB (glycoprotein Ib platelet subunit beta)
- GPC3 (glypican 3)
- HIRA (histone cell cycle regulator)
- HRAS (HRas proto-oncogene, GTPase)
- IGFBP7 (insulin like growth factor binding protein 7)
- INVS (inversin)
- KANSL1 (KAT8 regulatory NSL complex subunit 1)
- KAT6B (lysine acetyltransferase 6B)
- KIF7 (kinesin family member 7)
- KRAS (KRas proto-oncogene, GTPase)
- LTBP2 (latent transforming growth factor beta binding protein 2)
- MAP2K2 (mitogen-activated protein kinase kinase 2)
- NF1 (neurofibromin 1)
- NOTCH1 (notch receptor 1)
- NRAS (NRAS proto-oncogene, GTPase)
- NRXN1 (neurexin 1)
- PIGL (phosphatidylinositol glycan anchor biosynthesis class L)
- PRDM5 (PR/SET domain 5)
- PRKAR1A (protein kinase cAMP-dependent type I regulatory subunit alpha)
- PTPN11 (protein tyrosine phosphatase non-receptor type 11)
- RAB23 (RAB23, member RAS oncogene family)
- RAF1 (Raf-1 proto-oncogene, serine/threonine kinase)
- RBPJ (recombination signal binding protein for immunoglobulin kappa J region)
- RIT1 (Ras like without CAAX 1)
- ROR2 (ROR family WNT receptor 2)
- SALL1 (spalt like transcription factor 1)
- SEMA3E (semaphorin 3E)
- SHOC2 (SHOC2 leucine rich repeat scaffold protein)
- SKIC3 (SKI3 subunit of superkiller complex)
- SMAD3 (SMAD family member 3)
- SNX10 (sorting nexin 10)
- SOS1 (SOS Ras/Rac guanine nucleotide exchange factor 1)
- STRA6 (signaling receptor and transporter of retinol STRA6)
- TBX1 (T-box transcription factor 1)
- TCIRG1 (T cell immune regulator 1, ATPase H+ transporting V0 subunit a3)
- TGFBR1 (transforming growth factor beta receptor 1)
- TGFBR2 (transforming growth factor beta receptor 2)
- TMEM70 (transmembrane protein 70)
- TNFSF11 (TNF superfamily member 11)
- UFD1 (ubiquitin recognition factor in ER associated degradation 1)
- WASHC5 (WASH complex subunit 5)
- ZEB2 (zinc finger E-box binding homeobox 2)
- ZIC3 (Zic family zinc finger 3)
- ZNF469 (zinc finger protein 469)
